Transcription factor: ZNF518B (zinc finger protein 518B)
Species: Homo sapiens
Database: ChEA3 tissue library, hematopoietic
Content: genes co-expressed with the factor in samples of this tissue

Co-expressed genes (300):
OR1N2 OR1J4 ATP5PBP2 AL138706.1 PEX12 AC008280.3 MIA-RAB4B SH3GL1P2 FAM241B IL4 RAB7B TEX12 POLR2MP1 RPS16P5 SPART DMRTC1 RP5-1187M17.10 CCSER2 RP11-578F21.2 RASSF6 DMRTC1B NIPA1 YPEL5P2 TAS2R12P DDX18P5
RPL31P1 RPAP3 CDK19 RP5-882O7.1 RP11-458F8.1 HTR7P1 LYPLA1P2 ZNF841 TRAJ11 HYKK ZNF493 MEIKIN TRAV16 RP4-799G3.1 KCTD6 ENPP7P6 SMCO2 TMEM256P2 TRBV7-9 RPL5P2 RP11-790J24.2 AXIN2 EGF LCAT RP11-449H3.2
RP11-813P10.2 PGDP1 MIA CYP2F1 CTD-2313J17.3 RP11-141P6.1 TPTE2P1 FBXL16 BNIP3P1 VPS26C PGGT1BP1 IL7R CEACAMP3 RP11-42O15.2 KIAA0408 ACSL5 TTLL1 SH3BGRL2 RP11-385M4.3 SLC33A1 RP11-19J3.5 MAGOHB TMEM62 RP11-564A8.8 AL049829.1
SEPTIN7P9 SLC9A7 OR2AK2 PGM3 RP11-501C14.9 ZFP90 H4C1 RP11-59H7.1 EEF1GP3 RP11-974F13.1 LBHD1 CYP4A11 RP11-94P14.1 RP11-310A13.2 AC100821.1 RP11-528A10.2 ATP13A2 BCL11B RCBTB2 ZNF214 SPATA31G1 RPL7AP57 CAD ICOS CALM2P1
RP11-464D20.2 BCORP1 CYP2R1 MPZL3 SUPT4H1P1 ZNF8 ZNF709 GSTM5 ALKBH4 RP11-175P19.2 DMTF1 TRBJ2-3 AC069213.4 COX7A1 CTB-54O9.9 SHLD2P3 PDCD4 RP11-141C7.2 FSTL4 FUT6 AC006539.6 SLCO3A1 RPAP1 DDX56 TMSB4XP1
RP11-384C12.1 LLNLF-176F2.1 GRM5 CTD-2370N5.3 VWA2 THRAP3 RP11-277I20.2 PPIAP30 ANG TAF2 EIF4EP1 TSPAN6 SRMP1 B3GAT3P1 TM2D3 RP11-265D20.1 RP11-161H23.10 H2BC8 CPSF4L FAM185BP B4GAT1 KRT16P4 RP11-100E13.3 AGO4 DIP2B
VCPKMT OMA1 TXNP5 CATSPERQ SPAG16 TRIM32 CHCHD3 OGA RP11-713P14.1 FAIM PPIL1 RPL26P30 ORC4 RAB3D RP11-613H2.2 CYP51A1P2 RP11-571F15.3 SLC12A1 CDKL3 PRAC1 LUC7L3 RAPSN RNF13 MED11 PCDHB16
REV3L MRPL49P1 N4BP2L2 RRAS2 RP11-261C10.7 COA1 USP42 SLC30A2 HDAC1P1 CTC-563A5.4 TTLL10 CTD-2311M21.2 TCTN2 TTC24 RFTN2 AEBP2 PAIP2B RP11-274B21.12 RP11-156G14.6 RP5-1189B24.1 PLCL2 SNUPN POMK FAM133A SLF2
RP11-465N4.2 PDZD2 ALDH1A1 C9orf153 MAP2K6 CPLX4 ZNF83 RP11-163E9.1 MRPL27 RELL2 GOLGB1 RP11-146P2.1 RP11-296A18.5 AC000095.12 SLC39A5 RPL36AP40 MED8 MUC20P1 MED30 ZNF213 AC007327.6 EYS TMTC3 DCAF16 SMYD3
RP5-961K14.2 H3C6 HMGN2P26 GSS ATOSA RP11-151F5.2 HOXA3 ATP6AP2 RP11-188I24.1 ZSCAN18 OARD1 REX1BD RP11-382J24.2 C2orf80 KCNK3 ACTL6A RP11-708H21.1 SP140L RP11-9L18.2 RPL21P7 SNRPGP5 THRB B4GALT7 GOLGA8VP RPS3AP33
RP11-548K12.12 SERPINI2 ASB8 CASP1 AGAP10P SNX13 RP11-409K15.1 RPL23AP48 AL356053.1 FRG2 DCHS2 RPS2P52 AMBRA1 RP11-681H10.1 SPATA19 RP11-115C21.4 KRT8P18 RP1-168P16.3 RP11-231E6.3 C1orf105 PAM MPP3 ZNF791 TUT4 NEU3
WDFY4 MLPH CTD-2643K12.1 SCML4 RP11-75L1.2 MPZL2 RPSAP61 SFXN1 RFX2 BNIP3P27 PHACTR2 ZNF567 MAST4 GKAP1 XKR9 CLEC2D SNTN RP11-549A6.1 KCNAB3 ECT2 TMEM170A DCC METTL15P3 RPS3AP41 SPINT3
